GO term: phosphoglycolate phosphatase activity
Species: Aspergillus nidulans FGSC A4
Database: Gene Ontology annotations
Description: Catalysis of the reaction: 2-phosphoglycolate + H2O = glycolate + phosphate.
Identifier: GO:0008967
Parent terms: is a phosphatase activity
Aspect: molecular function
Evidence codes: IBA biological aspect of ancestor; IEA electronic annotation

Genes annotated directly (2):
- ANIA_04348 (HAD family hydrolase): enables, IBA
- ANIA_02970 (4-nitrophenylphosphatase): enables, IBA; IEA
